Organism: Canis lupus familiaris
Source: Gene Ontology annotations
Aspect: biological process
Evidence codes: IEA electronic annotation

Genes annotated directly: involved in, IEA (5):
- CTTN (cortactin)
- FBXW7 (F-box and WD repeat domain containing 7)
- FKBP8 (FKBP prolyl isomerase 8)
- GSK3A (glycogen synthase kinase 3 alpha)
- PARL (presenilin associated rhomboid like)

Further genes annotated to more specific terms (18):
- PINK1 (PTEN induced kinase 1)
- HUWE1 (HECT, UBA and WWE domain containing E3 ubiquitin protein ligase 1)
- TSPO (translocator protein)
- DELE1 (DAP3 binding cell death enhancer 1)
- FBXO7 (F-box protein 7)
- FBXL4 (F-box and leucine rich repeat protein 4)
- CERS1 (ceramide synthase 1)
- PPTC7 (protein phosphatase targeting COQ7)
- HK2 (hexokinase 2)
- CDC37 (cell division cycle 37, HSP90 cochaperone)
- HDAC6 (histone deacetylase 6)
- AMBRA1 (autophagy and beclin 1 regulator 1)
- HTT (huntingtin)
- ATP5IF1 (ATP synthase inhibitory factor subunit 1)
- PRKN (parkin RBR E3 ubiquitin protein ligase)
- USP30 (ubiquitin specific peptidase 30)
- VPS13C (vacuolar protein sorting 13 homolog C)
- SLC25A4 (solute carrier family 25 member 4)

GO term: regulation of mitophagy
Any process that modulates the frequency, rate or extent of macromitophagy.
Identifier: GO:1901524
Synonyms: regulation of macromitophagy
Parent terms: is a regulation of macroautophagy; is a regulation of autophagy of mitochondrion
Regulates: regulates mitophagy
Child terms with annotated genes: negative regulation of mitophagy (6); positive regulation of mitophagy (13); regulation of type 2 mitophagy (8)
